Organism: Mus musculus
Source: Enrichr library MGI Mammalian Phenotype Level 4 2024
Set type: genes associated with a phenotype
Resource: http://www.informatics.jax.org/

Genes (11):
Cnga2, Efhd1, Ffar1, Ffar4, Kcnt1, Ntrk1, Slc24a4, Tmem87a, Trpa1, Trpm3, Trpv1

Gene list: Abnormal Sensory Neuron Physiology MP:0010055
